Organism: Homo sapiens
Source: Harmonizome dataset GO Biological Process Annotations 2023
Set type: biological process
Association: gene-biological process associations from curated gene annotations
Measurement: association by literature curation

Genes (261):
TRIP13, BAIAP2L2, TEX11, ZFYVE27, PPP2R1A, DPYSL3, FANCC, GORASP2, TIAM1, STK25, PEX14, DNAJB14, RTN1, PDGFA, IL1RAP, EPPK1, PAWR, HAS1, SNX9, NLGN3, NIFK, AIF1L, HYDIN, PARD3, TEAD1,
KIFAP3, TLCD2, BAIAP2, RTN4, RANBP9, P3H4, GRHL2, NDUFAF1, VMP1, LIMA1, FSCN1, YTHDF3, DNAAF1, NCKAP1L, SHROOM1, OCLN, RTN3, CFAP91, KRT14, YAP1, TEX15, SPAG17, FGB, DMTN, FAM107A,
PARD6B, IL2RB, DNM1L, TRAF2, PPID, WASF3, TP53, FAS, CD3E, THSD4, LLGL1, TUBGCP2, SYCP2, PCLO, TSPAN4, CD2AP, EPS8, CREBBP, MYO1B, EZR, PPARGC1A, REPS2, HFE, WIPF1, CFAP74,
HES5, ADD2, TOGARAM1, MYO9A, NEMF, SPACA9, KMT2A, LIMD2, FSCN3, DNAJB12, PKP1, ANKS4B, CAPN3, SOX9, RIMS1, FOXJ1, PICALM, CFAP46, SHANK1, MAGI1, FGG, BAIAP2L1, VIL1, RSPH9, HES1,
SLC25A46, STX7, GSN, DHX9, ADD1, MITF, TRAF1, TTLL3, ARL6IP1, POT1, QRICH2, EPRS1, LCP1, PDCD10, CAPZA2, SLC7A9, MDM4, NAPG, AP2M1, TEAD2, TAPBP, TGFB1, STK36, RSPH4A, SYCE3,
MICAL1, TUBGCP4, NHERF1, TFAP4, HAS3, JCHAIN, CARD10, IRGM, ANK3, HSF1, SPAG16, NCKAP1, APC, MDM2, WNT3A, SHOC1, OPHN1, PALS2, PML, LAMC1, RAC3, CSNK2B, FGA, PLS3, ELN,
BBLN, DARS1, PARVG, MTSS2, PKP2, FZD1, ESPN, LIN7A, ZW10, WASF1, CHCHD10, PTPRD, NFE4, VAMP3, NLGN4Y, MNAT1, BSN, GPM6B, JHY, MYO7B, AIF1, NHERF2, SLC2A1, TINF2, PTK2B,
CDC42, APBA1, NEFH, CD3G, CAPZA1, WNT7A, PPIH, HOATZ, SYCP1, TCAP, GPAA1, WNT5A, PARVB, DET1, TLCD1, WDR19, HAS2, RSPH6A, QSOX1, AXIN1, NEDD9, CCDC40, PIERCE1, YTHDF2, TEX12,
LPXN, CYFIP2, SYCE2, DVL1, CD74, FANCA, RSPH1, STAG3, CLDN14, IFT56, VCPIP1, FSCN2, CFAP206, SPEF1, RHOD, IKBKG, PLS1, NLGN1, SHROOM2, USH1C, ABCA3, CD40, KNTC1, LRRC43, KPNA3,
RP1L1, C1orf146, YWHAZ, MATN1, DRC4, YTHDF1, SH3BP1, DNAJB13, SCIN, BAG6, ESPNL, SPTBN1, SYCE1, CAPG, PIERCE2, LRGUK, VAMP2, CD247, ACD, GAS6, DMD, WASL, OTX2, WAS, NLGN4X,
RHOA, GEMIN5, ELOB, PDE4DIP, NLGN2, CALD1, HORMAD1, RP1, BECN1, CORO1B, DLG4

Gene list: cellular component assembly
The aggregation, arrangement and bonding together of a cellular component. (Gene Ontology, GO_0022607)
Link: http://amigo.geneontology.org/amigo/term/GO_0022607
